# nuclear outer membrane-endoplasmic reticulum membrane network

Organism: Gallus gallus
Source: Gene Ontology annotations
Aspect: cellular component
Further genes annotated only to more specific terms: 716
Evidence codes: IEA electronic annotation

The continuous network of membranes encompassing the nuclear outer membrane and the endoplasmic reticulum membrane.

Genes annotated directly (1):
- YIPF5 (Yip1 domain family member 5): located in, IEA

Identifier: GO:0042175
Synonyms: nuclear membrane-endoplasmic reticulum continuum; nuclear membrane-ER network
Parent terms: is a membrane; part of endomembrane system
Child terms with annotated genes: nuclear outer membrane (15); annulate lamellae (3); endoplasmic reticulum membrane (703); Nem1-Spo7 phosphatase complex (1)
